AC006116.20
Homo sapiens, miEAA, NPInter mature

microRNAs (2):
hsa-miR-1306-3p, hsa-miR-877-3p
